Organism: Mus musculus
Source: miEAA, miRWalk Organs mature

microRNAs (4):
- mmu-let-7a-5p
- mmu-miR-126a-3p
- mmu-miR-145a-5p
- mmu-miR-9-5p

microRNA set: Bone Marrow
